WAY-237176
Homo sapiens, Probes & Drugs

Targets (29):
- FFP: biochemical pActivity 4.35
- HSPA8 (heat shock protein family A (Hsp70) member 8): biochemical pActivity 4.66
- DUSP6 (dual specificity phosphatase 6): biochemical pActivity 5.22
- L3MBTL1 (L3MBTL histone methyl-lysine binding protein 1): biochemical pActivity 5.3
- TDP1 (tyrosyl-DNA phosphodiesterase 1): biochemical pActivity 5.6
- ALDH1A1 (aldehyde dehydrogenase 1 family member A1): biochemical pActivity 4.9
- ALOX12 (arachidonate 12-lipoxygenase, 12S type): biochemical pActivity 4.95
- MEX-5: biochemical pActivity 4.66
- TGR: biochemical pActivity 5.6
- APOBEC3A (apolipoprotein B mRNA editing enzyme catalytic subunit 3A): biochemical pActivity 5.48
- NR4A1 (nuclear receptor subfamily 4 group A member 1): biochemical pActivity 5.72
- BLM (BLM RecQ like helicase): biochemical pActivity 4.9
- AMPC: biochemical pActivity 4.15
- MAPT (microtubule associated protein tau): biochemical pActivity 4.95
- MCL1 (MCL1 apoptosis regulator, BCL2 family member): biochemical pActivity 5.5
- MEN1 (menin 1): biochemical pActivity 4.53
- APOBEC3G (apolipoprotein B mRNA editing enzyme catalytic subunit 3G): biochemical pActivity 6.07
- PTPN7 (protein tyrosine phosphatase non-receptor type 7): biochemical pActivity 5.46
- POS-1: biochemical pActivity 4.43
- RECQL (RecQ like helicase): biochemical pActivity 5.38
- POLB (DNA polymerase beta): biochemical pActivity 5.55
- HSD17B10 (hydroxysteroid 17-beta dehydrogenase 10): biochemical pActivity 5.0
- HPGD (15-hydroxyprostaglandin dehydrogenase): biochemical pActivity 5.0
- GAPDH (glyceraldehyde-3-phosphate dehydrogenase): biochemical pActivity 4.09
- KDM4E (lysine demethylase 4E): biochemical pActivity 4.65
- ALOX15 (arachidonate 15-lipoxygenase): biochemical pActivity 4.8
- HSPA1A (heat shock protein family A (Hsp70) member 1A): biochemical pActivity 5.14
- KMT2A (lysine methyltransferase 2A): biochemical pActivity 4.53
- DUSP1 (dual specificity phosphatase 1): biochemical pActivity 5.1
